Relations of Saccharomyces cerevisiae COQ2 in curated interaction databases, through Pathway Commons

COQ2 interacts with ADH1 (IntAct) [PMID 16429126]; CCR4 (BioGRID) [PMID 29158339]; COX20 (BioGRID) [PMID 27550809]; COX4 (BioGRID) [PMID 23864706]; SSA1 (IntAct) [PMID 19536198].